Organism: Caenorhabditis elegans
Source: Gene Ontology annotations
Aspect: biological process
Evidence codes: IMP mutant phenotype

Genes annotated directly (1):
- cutc-1: involved in, IMP PMID:18723824

Further genes annotated to more specific terms (1):
sco-1

GO term: copper ion homeostasis
Any process involved in the maintenance of an internal steady state of copper ions within an organism or cell.
Identifier: GO:0055070
Parent terms: is a monoatomic cation homeostasis; is a inorganic ion homeostasis
Child terms with annotated genes: intracellular copper ion homeostasis (1)
